NSUN2
Homo sapiens, Enrichr library BioPlex 2017

Set type: proteins that physically interact with the named protein or belong to its complex
Resource: http://bioplex.hms.harvard.edu/

Genes (11):
CNDP2, UBE3A, ERCC3, TUBA4A, PALS2, LIN7A, LIN7C, METTL3, FGL1, PRR20E, NRP1
